Organism: Homo sapiens
Source: PTMsigDB
Category: kinase substrate sites from in vitro kinase-to-phosphosite screens

Substrates and sites (50):
- AHNAK (AHNAK nucleoprotein): S93
- ALDOA (aldolase, fructose-bisphosphate A): T49
- ALKBH5 (alkB homolog 5, RNA demethylase): S350
- ARK2N (arkadia (RNF111) N-terminal like PKA signaling regulator 2N): S66
- ATF2 (activating transcription factor 2): T69; T71
- BRAF (B-Raf proto-oncogene, serine/threonine kinase): S446
- CEP170 (centrosomal protein 170): S881
- CNOT12 (CCR4-NOT transcription complex subunit 12): S1620; S919
- DDX10 (DEAD-box helicase 10): S831
- DIDO1 (death inducer-obliterator 1): S1456
- DUS3L (dihydrouridine synthase 3 like): T240
- FXR2 (FMR1 autosomal homolog 2): S504
- HERC2 (HECT and RLD domain containing E3 ubiquitin protein ligase 2): T1944
- HIRIP3 (HIRA interacting protein 3): S357
- HSPA8 (heat shock protein family A (Hsp70) member 8): S329
- IRF2BP2 (interferon regulatory factor 2 binding protein 2): S455; S457
- KIF4A (kinesin family member 4A): S801
- KLC1 (kinesin light chain 1): S524
- LARP1 (La ribonucleoprotein 1, translational regulator): S746; S747
- LARP7 (La ribonucleoprotein 7, transcriptional regulator): S300
- LIMCH1 (LIM and calponin homology domains 1): S762
- LRPAP1 (LDL receptor related protein associated protein 1): S247
- MAGED2 (MAGE family member D2): S246
- MAP3K7 (mitogen-activated protein kinase kinase kinase 7): S412
- MAP7D1 (MAP7 domain containing 1): S116
- MAPK1 (mitogen-activated protein kinase 1): T181; T190
- METTL1 (methyltransferase 1, tRNA methylguanosine): S27
- MYCBP2 (MYC binding protein 2): S3505
- NDRG1 (N-myc downstream regulated 1): S249
- NDRG3 (NDRG family member 3): T240
- OSTF1 (osteoclast stimulating factor 1): S202
- PACS1 (phosphofurin acidic cluster sorting protein 1): S528
- PLIN3 (perilipin 3): S93
- PROSER2 (proline and serine rich 2): T45
- PRRC2B (proline rich coiled-coil 2B): S1132
- PRRC2C (proline rich coiled-coil 2C): T1244
- RANBP3 (RAN binding protein 3): S58
- RPL27A (ribosomal protein L27a): S106
- RPLP0 (ribosomal protein lateral stalk subunit P0): S242
- RPS2 (ribosomal protein S2): S190
- RPS6KA4 (ribosomal protein S6 kinase A4): S634; S678; S682; S693; S502; S360; S365; S343; S347; T687
- RREB1 (ras responsive element binding protein 1): S1167
- SH3PXD2A (SH3 and PX domains 2A): S845
- SRRM2 (serine/arginine repetitive matrix 2): S1539
- SRSF3 (serine and arginine rich splicing factor 3): S5
- TBC1D4 (TBC1 domain family member 4): S588
- TCF3 (transcription factor 3): S530
- UBE2J1 (ubiquitin conjugating enzyme E2 J1): S266
- UBE4B (ubiquitination factor E4B): S76
- ZC3HC1 (zinc finger C3HC-type containing 1): S354

Kinase: RPS6KA4.MSK2 (ribosomal protein S6 kinase A4)
